Arid3a
Mus musculus, miEAA, NPInter mature

microRNAs (2):
- mmu-miR-182-5p
- mmu-miR-96-5p
